Set: HAP2
Species: Saccharomyces cerevisiae
Database: Enrichr library PPI Hub Proteins
Set type: proteins that physically interact with the named protein or belong to its complex
Resource: http://amp.pharm.mssm.edu/X2K

Genes (128):
- YRA1 (RNA-binding protein YRA1)
- ECL1 (Ecl1p)
- SPT5 (transcription elongation factor SPT5)
- SSA1 (Hsp70 family ATPase SSA1)
- HAP3 (Hap3p)
- RSC2 (Rsc2p)
- MCM6 (MCM DNA helicase complex subunit MCM6)
- SWP82 (Swp82p)
- FOL2 (GTP cyclohydrolase I)
- STP2 (Stp2p)
- LOC1 (Loc1p)
- GPP1 (glycerol-1-phosphatase GPP1)
- TAF14 (TATA-binding protein-associated factor TAF14)
- RFM1 (Rfm1p)
- RVB1 (RuvB family ATP-dependent DNA helicase pontin)
- HAP5 (Hap5p)
- MCM3 (MCM DNA helicase complex subunit MCM3)
- YTA7 (chromatin segregase YTA7)
- MTH1 (Mth1p)
- NAP1 (histone chaperone NAP1)
- RVB2 (RuvB family ATP-dependent DNA helicase reptin)
- DAL81 (Dal81p)
- HHO1 (histone H1)
- TBF1 (Tbf1p)
- MAM33 (Mam33p)
- TAF5 (chromatin modification protein)
- STP1 (Stp1p)
- CDC33 (translation initiation factor eIF4E)
- SPT20 (Spt20p)
- ACT1 (actin)
- PSE1 (importin PSE1)
- TIF6 (translation initiation factor 6)
- HFI1 (Hfi1p)
- ATG29 (Atg29p)
- SOG2 (Sog2p)
- POL5 (DNA-directed DNA polymerase)
- MCM7 (DNA replication licensing factor MCM7)
- TAF8 (Taf8p)
- TIF1 (translation initiation factor eIF4A)
- NPL6 (Npl6p)
- STE12 (homeodomain family transcription factor STE12)
- ARP8 (Arp8p)
- RSC1 (RSC subunit protein RSC1)
- AAC3 (ADP/ATP carrier protein AAC3)
- CIS1 (Cis1p)
- HTA2 (histone H2A)
- NGG1 (histone acetyltransferase NGG1)
- NOP16 (Nop16p)
- STH1 (RSC chromatin remodeling complex ATPase subunit STH1)
- SPT7 (SAGA histone acetyltransferase complex subunit SPT7)
- IKI3 (Elongator subunit IKI3)
- TRA1 (histone acetyltransferase TRA1)
- RSC3 (Rsc3p)
- CIC1 (Cic1p)
- INO80 (chromatin-remodeling ATPase INO80)
- SPE3 (spermidine synthase)
- SNF2 (SWI/SNF catalytic subunit SNF2)
- RSC30 (Rsc30p)
- RSC58 (Rsc58p)
- SWI3 (Swi3p)
- SAP190 (Sap190p)
- ARP4 (Arp4p)
- ADA2 (chromatin-binding transcription regulator ADA2)
- YAP5 (Yap5p)
- PCF11 (Pcf11p)
- NET1 (Net1p)
- YTM1 (Ytm1p)
- ATP3 (F1F0 ATP synthase subunit gamma)
- SSB1 (Hsp70 family ATPase SSB1)
- SSK2 (mitogen-activated protein kinase kinase kinase SSK2)
- RSC6 (Rsc6p)
- GLN3 (nitrogen-responsive transcriptional regulator GLN3)
- GRH1 (Grh1p)
- RTT102 (Rtt102p)
- NUP53 (FG-nucleoporin NUP53)
- IOC2 (Ioc2p)
- TAF6 (TATA-binding protein-associated factor TAF6)
- SPT15 (TATA-binding protein)
- NMD5 (Nmd5p)
- HTB2 (histone H2B)
- CYS4 (cystathionine beta-synthase CYS4)
- ARP9 (Arp9p)
- ISW2 (DNA translocase)
- TAF9 (chromatin modification protein)
- TAF10 (Taf10p)
- SNF5 (Snf5p)
- RSC8 (Rsc8p)
- MOT1 (DNA-binding ATPase)
- ISW1 (chromatin-remodeling ATPase ISW1)
- MCM2 (MCM DNA helicase complex subunit MCM2)
- CHD1 (chromatin-remodeling ATPase CHD1)
- HAP2 (transcription activator HAP2)
- SGF73 (deubiquitination module subunit SGF73)
- FRQ1 (frequenin)
- HAP4 (transcription factor HAP4)
- ATG17 (protein kinase regulatory subunit ATG17)
- SGF29 (Sgf29p)
- TAF4 (Taf4p)
- SPT6 (chromatin-remodeling histone chaperone SPT6)
- ASA1 (Asa1p)
- MCM5 (MCM DNA helicase complex subunit MCM5)
- HRT1 (SCF ubiquitin ligase complex subunit HRT1)
- SPT3 (transcriptional regulator SPT3)
- STD1 (Std1p)
- SAH1 (adenosylhomocysteinase)
- FOB1 (replication fork barrier binding protein FOB1)
- RSC4 (Rsc4p)
- RSC9 (Rsc9p)
- HHF1 (histone H4)
- MTQ1 (S-adenosylmethionine-dependent methyltransferase)
- NSA2 (rRNA-processing protein NSA2)
- IPP1 (inorganic diphosphatase IPP1)
- SPT8 (SAGA complex subunit SPT8)
- HRR25 (serine/threonine protein kinase HRR25)
- TAF1 (histone acetyltransferase)
- EAF1 (Eaf1p)
- CDC14 (phosphoprotein phosphatase CDC14)
- HIR2 (Hir2p)
- HTZ1 (histone H2AZ)
- EPL1 (Epl1p)
- AVL9 (Avl9p)
- SNF12 (Snf12p)
- MCM4 (MCM DNA helicase complex subunit MCM4)
- IOC3 (Ioc3p)
- ASF1 (nucleosome assembly factor ASF1)
- TAF12 (Taf12p)
- HHT1 (histone H3)
- ELP6 (Elongator subunit ELP6)
